# RP4-769N13.6

Organism: Homo sapiens
Source: miEAA, NPInter mature

microRNAs (10):
- hsa-miR-539-3p
- hsa-miR-503-3p
- hsa-miR-195-3p
- hsa-miR-493-5p
- hsa-miR-485-3p
- hsa-miR-15b-5p
- hsa-miR-103a-2-5p
- hsa-miR-497-3p
- hsa-miR-424-5p
- hsa-miR-16-1-3p
